guanine catabolic process
Candida albicans SC5314, Gene Ontology annotations

The chemical reactions and pathways resulting in the breakdown of guanine, 2-amino-6-hydroxypurine, a purine that is one of the five main bases found in nucleic acids and a component of a number of phosphorylated guanosine derivatives whose metabolic or regulatory functions are important.

Identifier: GO:0006147
Synonyms: guanine breakdown; guanine catabolism; guanine degradation
Parent terms: is a purine nucleobase catabolic process; is a guanine metabolic process
Aspect: biological process
Evidence codes: IBA biological aspect of ancestor

Genes annotated directly (1):
- GDA100: involved in, IBA
